GO term: electron transfer flavoprotein complex
Species: Rattus norvegicus
Database: Gene Ontology annotations
Description: A protein complex facilitating the electron transfer from an acyl-CoA molecule to ubiquinone via its flavin adenine dinucleotide (FAD) cofactor. Usually contains an alpha and a beta subunit and the structural cofactor adenosine monophosphate (AMP). Part of a system that oxidizes an acyl-CoA molecule and reduces ubiquinone and other acceptors in the electron transport system.
Identifier: GO:0045251
Synonyms: ETF complex
Parent terms: is a protein-containing complex; part of cytoplasm
Aspect: cellular component
Evidence codes: IEA electronic annotation; ISO sequence orthology

Genes annotated directly (2):
- Etfa (electron transfer flavoprotein subunit alpha): part of, IEA; ISO
- Etfb (electron transfer flavoprotein subunit beta): part of, IEA; ISO
